hereditary spastic paraplegia 45
Homo sapiens, Rat Genome Database disease ontology annotations

A hereditary spastic paraplegia that has material basis in mutation in the NT5C2 gene on chromosome 10q24.

Identifier: DOID:0110797
Synonyms: autosomal recessive spastic paraplegia 45; autosomal recessive spastic paraplegia type 45; autosomal recessive spastic paraplegia type 65; SPG45; SPG65
Parent terms: is a autosomal recessive disease; is a hereditary spastic paraplegia
Evidence codes: IAGP association of genotype and phenotype

Genes annotated directly (1):
- NT5C2 (5'-nucleotidase, cytosolic II): IAGP from ClinVar; IAGP from OMIM; IAGP from ClinVar PMID:16199547; 6 more
